Gene set: OAW28
Species: Homo sapiens
Database: Harmonizome dataset CCLE Cell Line Gene Mutation Profiles
Set type: cell line
Association: gene-cell line associations by mutation of gene in cell line
Measurement: gene mutation by hybrid capture sequencing

Genes (68):
ROCK1 GRIA3 TNFRSF11B NFIA VEGFC TEK RBBP8 RPS6KA5 ADGRG4 AKAP9 TNRC6B RECQL4 MAP3K14 COL18A1 KLK7 NPR1 CIT NACA AKAP12 PBX1 MAP3K1 EP300 EIF4E ASPH TTN
ILK MLLT3 MEF2A BUB1B MLLT6 STAT5A CSMD3 NCAM1 PAXIP1 NYNRIN MAML3 BRD2 DLC1 EDN1 DIABLO NOTCH4 TP53 PLCG2 CREB3L2 MUSK FOXP1 CEP43 SETDB1 ALPK2 TGFB2
TEC NR1H2 AAK1 SHC1 TRPS1 MAPK14 TMEM74 PRKDC ADAM17 PAX3 PDE4DIP ROBO2 DLL4 BCR ABCC4 TRIM33 ADAM28 PRKCA
